Organism: Mus musculus
Source: Gene Ontology annotations
Aspect: biological process
Evidence codes: IBA biological aspect of ancestor; IEA electronic annotation; IMP mutant phenotype; ISO sequence orthology; ISS sequence or structural similarity

Genes annotated directly (3):
- Flvcr1 (feline leukemia virus subgroup C cellular receptor 1): involved in, ISS; IBA; IEA; ISO
- Flvcr2 (feline leukemia virus subgroup C cellular receptor 2): involved in, IBA
- Slc48a1: involved in, IMP (part of phagocytosis; has target start location phagolysosome; has target end location cytosol) PMID:23395172

GO term: heme export
The directed movement of heme out of a cell or organelle.
Identifier: GO:0097037
Parent terms: is a heme transport
